Organism: Sus scrofa
Source: Gene Ontology annotations
Aspect: biological process
Evidence codes: IBA biological aspect of ancestor; IEA electronic annotation

Genes annotated directly (4):
- IL1RN (interleukin 1 receptor antagonist): involved in, IBA
- OTUD4 (OTU deubiquitinase 4): involved in, IBA; IEA
- SIGIRR (single Ig and TIR domain containing): involved in, IEA
- TAX1BP1 (Tax1 binding protein 1): involved in, IEA

GO term: negative regulation of interleukin-1-mediated signaling pathway
Any process that stops, prevents or reduces the frequency, rate or extent of interleukin-1-mediated signaling pathway.
Identifier: GO:2000660
Synonyms: negative regulation of IL-1-mediated signaling pathway; negative regulation of interleukin-1-mediated signalling pathway
Parent terms: is a negative regulation of cytokine-mediated signaling pathway; is a regulation of interleukin-1-mediated signaling pathway
Regulates: negatively regulates interleukin-1-mediated signaling pathway
